Organism: Homo sapiens
Source: ChEA3 tissue library, fibroblast
Content: genes co-expressed with the factor in samples of this tissue

Co-expressed genes (300):
ALDOB HNF1A UGT1A9 APOA1 FGL1 SERPINA1 HKDC1 GBA3 NR0B2 UGT1A3 APOC3 NHERF4 UGT1A6 PKD2L1 MTTP HABP2 FOXA3 EPS8L3 SLC13A2 SLC2A2 IGLV7-46 UGT1A2P GSTA2 VTN FAM3D
RNF186 HGD SERPINC1 CCL15-CCL14 PLA2G12B APOA4 PRODH2 AWAT1 IGLV7-43 AGXT2 OR9A2 RDH12 CLRN3 LYZL6 APOB CREB3L3 CYP2A6 TM4SF18 CLLU1-AS1 DIO1 OTOGL ABCB1 GLRA4 ACE2 PCK1
ERICH4 DNAJB3P FGB ABCC2 FGA CP LRRC31 SERPINA6 GOLT1A ADRB1 FAM110D AKR7A3 MIR9-1HG SLC6A13 ADPRHL1 TBR1 NAT2 CRB1 AC114812.5 FOXB1 TLCD4 ADAMTS18 ZNF688 RIPPLY3 AICDA
PPIAL4G HNF1B NOVA1 ATP8A2 RP5-928E24.4 CCDC170 AC004386.4 PSD4 RND1 EMCN CTD-2062F14.2 TMEM41A RP1-296G17.3 MSX1 CLRN2 IFNL3P1 SLITRK2 GAN KB-1980E6.2 OPRK1 RP11-329N22.2 STAR ACSL5 MOBP KLF15
LILRA5 KLRK1 RP11-350G24.2 AC008686.1 ETV3 ERLIN2 ASGR1 AFMID DGAT2 ABC7-42418200C9.1 GSTO2 ALG14 PPIE OR8B5P NTNG2 AGT RP11-638L3.4 UGT1A1 GCM1 HP SHISA9 ARK2C RPS6P21 GRIA4 ZNF285
TMIGD1 XPNPEP2 TMPRSS11B PAX6 GDF7 TCEANC TRMT9B SLC25A48 FUT2 CCL16 DNAJB5P1 SCLY AC092638.2 KRTAP4-16 DOK2 MAS1 UCN3 HAO1 RBBP8P1 TLCD2 CICP27 AC083899.1 OR7E148P GAD2 SLC5A5
CELF5 RP11-628J14.1 GPD1 SLC16A10 DCAKD APOA2 POM121L9P ERBB4 FOXI2 CLDN2 RASA4B PCBD2 TEDDM1 FAR2P1 RP11-350E12.5 TNIP3 CCNDBP1 IHH AC002429.5 IGSF23 PPP1R9A LMO3 SIX3 ANKRD34A CDKL1
LGI1 IL1RAPL1 SYT12 RP11-252A24.2 C6orf132 NOVA2 AC074141.3 NIFKP4 ZNF705D AQP7P2 ZNF66 MAPKBP1 BCL10 MPZL3 PEAK3 ICA1 NPFFR1 AFF2 KCNJ16 RPL6P21 CDHR2 POU2F3 LMOD2 DEFB103A LMX1A
SENP2 CD3G AC004019.10 RP5-964H19.2 MAFA SFI1 RPS3AP46 SOFU1 FCGR3B BOD1L2 HS3ST2 PGLYRP2 MPO DEFB103B HDC DMRTB1 MICA DOCK8 SBK3 PAK5 AKR1C8 AC140725.8 EPO NDRG2 C11orf97
GOLGA2P6 ITGAX SLC29A4P1 DUTP4 AC115115.4 RP11-558F24.2 TECTB CENPUP2 OR4K5 IGKV3OR22-2 AC110754.3 RP11-51E20.1 CBX1P5 AF165138.7 CST8 IRGC HINT3 RPL23AP22 MEP1AP4 RND2 PAX2 KLF8P1 KYNUP3 SLC25A5P9 RP11-527L4.9
ABHD17AP6 ICOS RP11-69H7.2 LCE1B SLC25A16 ZNF284 SKIDA1 SLC12A5 RTEL1P1 PGAM1P11 IRF4 PM20D2 AGBL2 RP11-959F10.5 SFTPC SACK1H F2RL1 AQR RHD TSPAN32 BLTP3A MUC3A FKBP9P1 FIS1 AP1S3
AC006987.6 PRR9 GPR35 SPRR2E JAKMIP2 SLC24A4 VWA5B2 SULT1C2 FAM197Y9 MEIOC RP11-333E13.4 ST8SIA1 PPBPP2 HS3ST3B1 ICA1L C11orf86 ADAM20P1 AMER3 RP11-503N18.5 DSTNP1 ANKRD62 GPLD1 SLC15A1 RPLP0P2 UBE3D

Transcription factor: HNF4A (hepatocyte nuclear factor 4 alpha)
